# MORF4L2

Organism: Homo sapiens
Source: Enrichr library BioPlex 2017
Set type: proteins that physically interact with the named protein or belong to its complex
Resource: http://bioplex.hms.harvard.edu/

Genes (23):
- SATB2 (SATB homeobox 2)
- PALB2 (partner and localizer of BRCA2)
- YEATS4 (YEATS domain containing 4)
- BRD8 (bromodomain containing 8)
- BRCA2 (BRCA2 DNA repair associated)
- EP400P1 (EP400 pseudogene 1)
- MRFAP1 (Morf4 family associated protein 1)
- MBTD1 (mbt domain containing 1)
- VPS72 (vacuolar protein sorting 72 homolog)
- KAT5 (lysine acetyltransferase 5)
- ING3 (inhibitor of growth family member 3)
- MRFAP1L1 (Morf4 family associated protein 1 like 1)
- MRGBP (MRG domain binding protein)
- ASH1L (ASH1 like histone lysine methyltransferase)
- TRRAP (transformation/transcription domain associated protein)
- MEAF6 (MYST/Esa1 associated factor 6)
- JAZF1 (JAZF zinc finger 1)
- EPC2 (enhancer of polycomb 2)
- EPC1 (enhancer of polycomb 1)
- DMAP1 (DNA methyltransferase 1 associated protein 1)
- PHF12 (PHD finger protein 12)
- MORF4L1 (mortality factor 4 like 1)
- EP400 (E1A binding protein p400)
